Organism: Homo sapiens
Source: ChEA3 tissue library, osteoblast
Content: genes co-expressed with the factor in samples of this tissue

Co-expressed genes (300):
LTBP3, MARCHF6, CAPRIN2, SMARCD3, GPR173, LDLRAD2, PPIEL, SRSF11, ERP44, DMTF1, ADCY6, POGZ, OGA, NRBP2, ZNF337, TNFRSF25, GLT8D1, DCAF5, HEG1, MASP2, WSB1, CCNL2, FNBP4, SAXO4, MYSM1,
HERC2P2, AGAP9, CEACAM19, CRYGS, RP11-419C5.2, PLEKHG5, ZNF404, GABBR1, CNTD1, CAMTA2, CRIPAK, GATA6, FHIP1B, CNTNAP1, TMEM131, ZNF251, ZDHHC17, MUC1, RP4-635E18.9, ZNF248, ENTPD4, ZFC3H1, USP48, GOLGA8A, TBC1D3B,
ITFG1, ZNF655, SEC31B, ADAM9, CTC-281F24.5, IL18BP, TBC1D3P5, KIAA0319L, INCA1, ZNF662, RP11-488L18.4, MTMR11, MSANTD2, PIGZ, NCSTN, CSAD, NPEPPS, GOLGA8B, PIAS3, PRPF39, DCAF8, CLK2, TMEM254, EIF4G3, RBM5,
GOLGA6L5P, PTGIS, RP11-793H13.10, SPOCK1, STX16, OGT, GABRE, MSL1, ATAT1, FKTN, PTPRM, CCDC146, GLG1, SOS1, PABPC4, MBD1, AHSA2P, RBP5, ATF7, PNISR, GNB3, TSHZ3, ARPC4-TTLL3, IZUMO4, ZBED5,
PPP4R1L, NKTR, CD27, SUN1, ZNF182, TM9SF4, MBD6, ZNF160, RP11-274B21.4, AC063976.7, INHA, ACAD11, OTUD3, RBM6, KIAA0753, TTLL3, TTC13, ZC3H7A, EFEMP2, MEF2A, SLC7A5, FBXO11, PRSS53, ATP6AP2, LENG8,
CDC16, MATCAP1, ASAP2, SS18L1, PJVK, NPR2, ZNF449, ZDHHC9, GSDMB, SRRM2, ZNF577, SS18, GOPC, PAN2, RNPC3, ZNF783, RBM33, CTBS, RP11-384K6.6, SLC7A6, PPIL2, WIPF2, VAMP4, TMEM87B, TRO,
VAMP1, UBA5, CCDC80, POLG2, CCNT2, LY6G5B, ADAMTS13, AGAP6, CCDC39, NPDC1, KMT5B, FBXO9, CPD, TIGD7, RP11-521C10.1, PHLDB1, NPHP3, EP400P1, TNFAIP1, ZNF767P, RHBDL1, MMP25, HNRNPA1P49, RP11-114F3.5, TNRC6A,
ADAM10, CFAP44, MSS51, GOLGA1, GCKR, GGNBP2, CALM2P2, AFF3, SYVN1, TMEM175, PLEKHA1, GTF2IP1, RIMKLB, TAF1, RNF207, RHOB, LTBP1, UBXN4, ULK1, NCBP3, FAM219B, APBB3, ABCA2, SLC16A8, ZNF211,
OSBPL7, MTMR1, RNF103, ASAP1, TSSK4, ATRN, ZNF862, GPX8, RP11-603J24.9, ACAP3, CLCC1, S100A1, PTPRA, CACNB1, WDR26, PPT2-EGFL8, RPL5P30, PRSS12, PON2, GPATCH8, PLXNB3, VAMP2, INTS3, KIF3A, ZNF692,
PACS1, N4BP1, STK38, TBC1D3L, ZNF224, RAB2B, PRMT2, SGCB, TRMT13, DOCK5, SLC38A2, ZMIZ2, RP11-927P21.5, MOSMO, HPX, BEST4, LUC7L2, CHD2, PLXNA3, RP11-434D2.10, TMEM167B, RPRD2, MAPK11, SKI, RP1-290F12.3,
RP11-949J7.8, CREB3L2, FBXO42, RP11-295P9.13, LCAT, IFNAR1, OCLM, EHBP1L1, PIAS1, PKD2, TTC17, RUNX1, UBP1, ADAMTS10, FAM168A, TJP1, GINM1, LHX4, CDC42BPB, RP11-159D12.5, PDCD6IP, RP4-800G7.2, DAG1, CTC-493P15.2, BMS1P1,
GPR107, POMT1, POFUT2, PHKA2, PRICKLE1, FAM120B, PRP4K, GLUD1P3, DRC2, ABI2, POGLUT1, BTRC, AC093162.5, ZNF605, OTUD4, TMEM8B, PITPNM2, AC138969.4, MET, SRP68P3, GP1BA, FAM3C, RP11-274B21.3, HP1BP3, ZNF418

Transcription factor: PLAGL1 (PLAG1 like zinc finger 1)
